Disease: Krukenberg carcinoma
Species: Rattus norvegicus
Database: Rat Genome Database disease ontology annotations
Description: An ovary epithelial cancer that is a metastatic signet-ring cell carcinoma, which spreads to the ovary from gastric tissue.
Identifier: DOID:9597
Synonyms: Krukenberg's tumor; Krukenberg neoplasm; Krukenbergs tumor; Krukenberg tumor
Parent terms: is a ovary epithelial cancer; is a signet ring cell adenocarcinoma
Evidence codes: ISO sequence orthology

Genes annotated directly (1):
- Cd44 (CD44 molecule): ISO PMID:16124061
